Charcot-Marie-Tooth disease recessive intermediate D
Danio rerio, Alliance of Genome Resources disease annotations

A Charcot-Marie-Tooth disease intermediate type that has material basis in homozygous mutation in the COX6A1 gene on chromosome 12q24.

Identifier: DOID:0110203
Synonyms: autosomal recessive intermediate Charcot-Marie-Tooth disease D; autosomal recessive intermediate Charcot-Marie-Tooth disease type D; CMTRID; COX6A1-RELATED CONDITION; RI-CMT type D
Parent terms: is a Charcot-Marie-Tooth disease intermediate type; is a autosomal recessive disease
Evidence codes: IEA electronic annotation

Associated genes (2):
- cox6a1 (cytochrome c oxidase subunit 6A1): implicated via orthology, IEA based on COX6A1 (Hsa), Cox6a1 (Mmu)
- cox6a2 (cytochrome c oxidase subunit 6A2): implicated via orthology, IEA based on COX6A1 (Hsa)
